Transcription factor: ZNF611 (zinc finger protein 611)
Species: Homo sapiens
Database: ChEA3, Enrichr query co-occurrence library
Content: the 300 genes that most often appear with the factor in gene lists submitted for enrichment analysis

Co-occurring genes (298):
ZNF160, NCOA3, EGR1, ZNF83, ZNF28, LCOR, ZNF701, ZNF91, PDPK1, MDM4, ZNF468, PGF, HHAT, CHD9, ZNF417, AURKB, PXDN, ZNF320, ZNF254, ZNF721, FGFR1, TCF7L2, CHD6, ZNF43, MELTF,
ZNF808, ZNF845, GNPDA1, ZNF708, DST, DDIT4, LRIG1, ZNF587, PIK3R1, ZNF440, ZNF765, PRR11, VPS13C, ZNF347, MEIS2, TRAF3, CFLAR, POLR1B, IGF1R, ZNF493, USP34, CDKN1A, LRRFIP1, ATM, SRCAP,
CTDSP2, SYNE2, NFAT5, ZFHX3, BPTF, DBT, DLEC1, WNK1, KMT2C, ANXA2, SERPINB8, TET2, DHX8, PKN1, LPP, SMIM29, NEDD4L, PSD3, TAOK1, KLHL24, ZNF608, ZKSCAN1, PRKCSH, DIP2A, CPEB4,
CBX5, ZBTB20, ZNF600, EFNA2, UTRN, IL6ST, TXNIP, ZNF292, POLR1G, MYCBP2, DMXL1, AHNAK, MACF1, BHLHE40, SON, CEMIP2, ZNF430, CELSR1, ZNF573, TMT1A, SGK1, ZNF117, FOS, ZNF486, HOOK2,
AKAP13, JMJD1C, MON2, VCAN, THBS1, DMTF1, NF1, ARRDC3, CRIM1, BIRC6, ARHGAP42, ZNF528, ZNF431, VPS13B, PHACTR4, CBFA2T2, CELF2, ALMS1, BIRC3, PDE4D, ZNF566, CREBBP, BMPR2, PNISR, ACTB,
TPM1, BCOR, HELZ, SMARCA2, ZNF529, RORA, MEF2C, BRWD1, HAUS2, PTP4A3, ABCA1, NAV2, HUWE1, BCLAF1, ST3GAL1, ATRX, ANKRD36, TNRC6B, ZNF331, N4BP2L2, AAK1, SLC35E1, FADS1, BCL6, ATP8B1,
SORBS1, KLF12, NCOR2, EPRS1, HOOK1, CDK6, SMG1, ANKRD11, FOXN3, AHR, RFX3, INSL6, PRNP, PDE4DIP, ASPH, VPS13D, UBXN7, ASH1L, FRYL, PMAIP1, ZNF813, ATF3, JAG1, NFIA, SYTL2,
HOOK3, PRDM1, CYFIP2, AFF1, HNRNPA2B1, MYO9A, DPYSL2, ZNF652, H2BC5, MRTFA, TGFBR3, ITPR2, ZMYND11, KLF6, MYC, LIFR, PBX1, PHF3, NFIB, TRIO, ATF7IP2, SVIL, ZNF107, ZNF264, HNRNPU,
BAZ2B, LUC7L3, DICER1, AGO2, SRRM2, ZNF665, ZNF426, FAT1, TFDP2, GDF15, ARID5B, PLPPR3, COLEC11, ATP2B4, ZMAT3, RNF38, MAPRE2, PIGU, JUN, RSF1, PLOD2, REV3L, RHOB, HSP90AA1, ERBIN,
FLNB, ID1, MAFB, PRDM2, APBB2, MED13, SYNRG, ZNF791, QKI, ZNF761, CREB1, CCNT2, MBNL1, ARID1A, MED13L, FZD9, NR2F2, TXNRD1, MAST4, ZMIZ1, NIPBL, BBX, FEM1C, AHNAK2, POU2F1,
RCOR3, STK4, NOTCH2, AKAP9, FOXP1, MLF2, FOXO3, MKNK2, DUSP6, TNS3, MRTFB, MAN2A1, ZEB1, SLC26A2, MALAT1, EPHA4, ZFP30, ETS1, MYO10, SMCHD1, ADD3, ZNF480, NBPF15, NCOA2, PIKFYVE,
HIP1, SOX4, ZNF551, ZNF841, FANCA, RBM39, PRRC2C, PFKFB3, AKAP12, ASAP1, CMBL, CYP1B1, ZNF585B, ZNF585A, FER, ZNF253, ELF2, PLEKHA5, EFNB2, PHIP, PTCH1, DUSP12, TP53INP1
